microRNA: gga-let-7k-5p
Species: Gallus gallus
Database: miRDB v6.0
Method: targets predicted by MirTarget, scored from 50 to 100; a score above 80 is most likely real

Predicted targets, score 80 to 90 (101):
ABCC5 ABHD17C ACER2 ACSL6 ADAM22 ADRB2 AGAP1 ARNT2 BEGAIN BTG2 CA5A CADM2 CCR6 CDIN1 CELF4 CEP70 CHAC1 CNTRL COL24A1 COL4A6 DCUN1D3 DISC1 DMD EDN1 EPHA4
ERCC6 FGF6 FIGNL2 FNIP2 FRMD4B GALNT1 GAS7 GATM GPCPD1 HDLBP HOXB1 IGF2BP2 KDM3A KLF9 KLHL9 LBH LBR LGR4 LMLN MAP3K1 MAP4K3 MAP4K4 METTL4 MGAT4A MPZL3
MYCN NECTIN3 NEXMIF NGF NOL4L NRAS ONECUT3 OSBPL3 PAPPA PCGF3 PCTP PDPR PDZD11 PIGA PLAGL2 PLCXD1 POGLUT1 PRKAR2A PRPF38B RAB38 RBMS1 RCN1 SEC14L1 SEC24C SEMA4G
SHISA5 SLC10A7 SLC35D3 SLC6A1 SLF2 SMARCAD1 SOWAHA STRBP TASOR TBKBP1 TLCD5D TMED5 TMEM74 TPGS2 TRAM2 TSC22D2 TTC39B UHRF1 UHRF2 USP38 VGLL3 WDFY2 WNK4 ZC3H3 ZFYVE26
ZNF710

Predicted targets, score 90 to 100 (71):
IGDCC3, KATNBL1, YOD1, BCAT1, PXDN, ENTREP2, IL13RA1, SALL3, IGF2BP3, INTS6L, STARD13, GLT1D1, TMEM65, TNFAIP2, ACER3, PRTG, FIGN, NR6A1, GTF3C6, E2F5, CPEB1, CDC34, DOT1L, B3GNT7, XKR6,
KIAA0753, CA7, TMPRSS2, KPNA5, SLC26A9, DLC1, DDX19, AKAP6, MAPK4, ADAMTS6, AGO4, PLCXD2, ARID3C, GNPTAB, DCLRE1C, LSM11, SFMBT1, COL3A1, ACVR1C, LRIG3, STK40, UTRN, SALL4, GLRX5, FGD6,
ABCB9, CCNJ, TGFBR1, DAGLA, COL4A1, WNT9B, PBX3, LRIG1, HAS2, COL4A2, BACH1, ONECUT2, ITGA4, VSTM5, COL1A2, IGDCC4, ZNF326, LIN28B, BZW1, GNG5, PBX4

Transcript models since retired from RefSeq, score 80 or more (52):
XM_015277955, XM_015300265, XM_015275834, XM_015277857, XM_015294823, XM_015301620, XM_004943633, XM_015284306, XM_015291495, XM_015276224, XM_015287791, XM_015278625, XM_015291913, XM_015278277, XM_015277961, XM_015277823, XM_422058, XM_015284308, XM_015291907, XM_015277824, XM_015284511, XM_015278278, XM_015284307, XM_015283627, XM_015287788,
XM_015274715, XM_015286931, XM_015278743, XM_015285551, XM_015284510, XM_015278653, XM_015286929, XM_015279699, XM_015278520, XM_015277959, XM_015287792, XM_015285550, XM_015299865, XM_015299708, XM_015296458, XM_015286932, XM_015278518, XM_015277962, XM_015284587, XM_015287794, XM_015286930, XM_015287789, XM_015286042, XM_015276045, XM_003640569,
XM_015289203, XM_015280344
